Organism: Homo sapiens
Source: Rat Genome Database disease ontology annotations
Evidence codes: IAGP association of genotype and phenotype

Genes annotated directly (1):
- HAO1 (hydroxyacid oxidase 1): IAGP from ClinVar; IAGP from OMIM

Disease: isolated glycolic aciduria
A carbohydrate metabolic disorder that is characterized by markedly elevated urinary and plasma glycolate without further metabolic disease consequences and that has material basis in homozygous mutation in the HAO1 gene on chromosome 20p12.
Identifier: DOID:0081464
Parent terms: is a carbohydrate metabolic disorder
